# Multiple Pterygium Syndrome, Lethal Type

Organism: Homo sapiens
Source: Rat Genome Database disease ontology annotations
Evidence codes: IAGP association of genotype and phenotype

Genes annotated directly (3):
- CHRND (cholinergic receptor nicotinic delta subunit): IAGP from ClinVar; IAGP from OMIM; IAGP from ClinVar PMID:11435464; 10 more
- CHRNA1 (cholinergic receptor nicotinic alpha 1 subunit): IAGP from ClinVar; IAGP from OMIM; IAGP from ClinVar PMID:10195214; 8 more
- CHRNG (cholinergic receptor nicotinic gamma subunit): IAGP from ClinVar; IAGP from OMIM; IAGP from ClinVar PMID:16199547; 4 more

Identifier: DOID:9005962
Synonyms: lethal multiple pterygium syndrome; LMPS
Parent terms: is a contractures, pterygia, and spondylocarpotarsal fusion syndrome; is a arthrogryposis multiplex congenita; is a Fetal Diseases
